Organism: Arabidopsis thaliana
Source: Gene Ontology annotations
Aspect: molecular function
Evidence codes: EXP inferred from experiment; IBA biological aspect of ancestor; IDA direct assay; IEA electronic annotation; IGI genetic interaction; TAS traceable author statement

Genes annotated directly (5):
- UGE3: enables, IDA PMID:16644739; IGI with SGD:S000000223 PMID:16644739; IDA PMID:17496119; IEA; 1 more
- RHD1 (NAD(P)-binding Rossmann-fold superfamily protein): enables, TAS PMID:12419184; IDA PMID:16644739; IGI with SGD:S000000223 PMID:16644739; IDA PMID:17496119; 3 more
- UGE1: enables, IDA PMID:16644739; IGI with SGD:S000000223 PMID:16644739; IDA PMID:17496119; IDA PMID:8615692; 3 more
- UGE5: enables, IDA PMID:16644739; IDA PMID:17496119; EXP PMID:19754426; IEA; 1 more
- UGE2: enables, IDA PMID:16644739; IDA PMID:17496119; EXP PMID:19754426; IEA; 1 more

Genes annotated directly: enables, IEA (4):
MEE25, MUR4, AT4G20460, DUR

GO term: UDP-glucose 4-epimerase activity
Catalysis of the reaction: UDP-glucose = UDP-galactose.
Identifier: GO:0003978
Parent terms: is a racemase and epimerase activity, acting on carbohydrates and derivatives
